# Mallory-Weiss syndrome

Organism: Homo sapiens
Source: Enrichr library Rare Diseases AutoRIF Gene Lists
Set type: genes associated with a disease
Resource: https://amp.pharm.mssm.edu/geneshot/

Genes (20):
GK, AFP, ACR, BAD, GAL, MLN, ELL, PARVA, HP, LUM, MARS1, CAST, FRY, SPARC, APP, STAR, APC, KY, MAL, ESD
